ZNF473 (Homo sapiens): relations recorded in curated interaction databases

ZNF473 interacts with AEN (IntAct/BioGRID) [PMID 25416956, 31515488]; APP (IntAct) [PMID 31413325, 35914814]; CLK2 (IntAct/BioGRID) [PMID 25416956]; CLK3 (IntAct/BioGRID) [PMID 32296183]; DHX57 (IntAct/BioGRID) [PMID 25416956]; GPATCH2L (IntAct/BioGRID) [PMID 25416956, 31515488]; KRTAP10-10 (IntAct/BioGRID) [PMID 32296183]; KRTAP10-8 (IntAct/BioGRID) [PMID 25416956, 32296183]; KRTAP10-9 (IntAct/BioGRID) [PMID 25416956]; LSM10 (BioGRID) [PMID 11782445]; LSM11 (BioGRID/HPRD) [PMID 12975319]; NUTF2 (IntAct) [PMID 31515488]; PRPF31 (IntAct/BioGRID) [PMID 25910212]; RBM10 (IntAct/BioGRID) [PMID 26871637]; RICTOR (BioGRID) [PMID 35973513]; RNF4 (BioGRID) [PMID 29180619]; RNPS1 (IntAct/BioGRID) [PMID 25416956, 31515488]; SLBP (IntAct/BioGRID/HPRD) [PMID 11782445]; TRIM41 (IntAct/BioGRID/HPRD) [PMID 16189514, 31515488, 32296183]; VIRMA (BioGRID) [PMID 29507755]; ZNF202 (IntAct/BioGRID/HPRD) [PMID 16189514]; ZNF250 (IntAct/BioGRID) [PMID 25416956]; ZNF408 (IntAct/BioGRID) [PMID 32296183]; ZNF497 (IntAct/BioGRID) [PMID 32296183]; ZNF792 (IntAct/BioGRID) [PMID 25416956, 31515488].
ZNF473 interacts with ZNF837 (IntAct/BioGRID) [PMID 32296183]; ZSCAN12 (IntAct/BioGRID) [PMID 25416956].